# nuclear mRNA surveillance of spliceosomal pre-mRNA splicing

Organism: Canis lupus familiaris
Source: Gene Ontology annotations
Aspect: biological process
Evidence codes: IBA biological aspect of ancestor

The set of processes involved in identifying and degrading incorrectly spliced pre-mRNAs within the nucleus.

Genes annotated directly (3):
- A0A8I3Q0S2: involved in, IBA
- MAGOHB (mago homolog B, exon junction complex subunit): involved in, IBA
- A0A8I3N326: involved in, IBA

Identifier: GO:0071030
Synonyms: nuclear mRNA quality control of incorrectly spliced pre-mRNA; nuclear RNA catabolic process of incorrectly spliced pre-mRNA
Parent terms: is a nuclear mRNA surveillance
